Organism: Homo sapiens
Source: ChEA3 tissue library, upper GI
Content: genes co-expressed with the factor in samples of this tissue

Co-expressed genes (300):
DDX6, BRWD1, TTC28, KMT2C, FAT4, B4GALNT2, IFNK, BRAF, FREM2, RC3H1, RIMBP3C, PHC3, TULP4, RP1-37M3.8, TNRC6B, SHLD2P2, CREB3L2, RARS1P1, NF1, DDX17, RP11-536C10.3, CTB-78O21.1, RP11-648L3.1, TAS2R19, AVL9,
DST, VPS13B, ZBTB20, ADGRL2, AC006994.1, TAS2R3, PLCG2, AC019070.1, TAS2R31, KIF25, MYH4, ZNF121, TAS2R20, RPL36AP10, RP11-575G13.2, CNTNAP3P1, LCOR, TMEM106B, ATM, MTRNR2L8, KAT7, NEGR1, ZNF354B, ZNF302, FAT3,
PTEN, TEK, PTCH2, COL6A3, ZBTB37, SAMM50P1, PCNX2, MACF1, MIDEAS, ARHGEF12, GCNT4, CDIN1, USF1, USP17L7, PHACTR2P1, NID1, RP3-337H4.6, RP11-311B14.1, BLTP1, RP11-144O23.8, AC000367.1, PI15, ADAM17, AP004289.2, FBN1,
TEX47, SDAD1, MTRNR2L6, GIGYF1, RP11-677M14.6, MYOG, SYNE2, PPARA, RP11-712B9.6, MIA2, RIC8B, RP11-93O17.2, PLD5, RP11-290O12.1, SGO1P1, IREB2, RP11-824M15.3, CSPG5, ARHGEF26, CCND2, ME2, SLC2A4, FGF8, SLF2, TRABD2A,
RP11-354K4.1, SLC30A7, SYNE1, PLEKHA3, NMD3, DICER1, PLCE1, ATF7IP, RP11-456P18.2, ZNF26, FADS3, RIT1, RP11-628J14.1, CTD-2299E8.1, SDC3, FAT1, SYT14, SHOX, SIX3, SLC60A2P1, SRGAP1, COL19A1, ZNF268, AGO3, TTC39B,
PANK3, RASGEF1B, BTN3A2, SLC3A1, TFDP2, TAS2R43, RP11-797J4.1, GPR52, SCIN, PIGFP2, ARHGAP5, METTL21AP1, TTC39C, RP11-617J18.1, SENP5, AC006509.7, RAPGEF4, RALGAPA2, GPM6A, OR9Q1, PCDHGA10, ZNF70, PGBD4, KANK1, PDE5A,
NFATC2, GBP1P1, OSBPL6, SACS, TPH1, GTF2IP13, SPATA17, PRCP, HYDIN2, RP11-480O10.2, CPD, BICC1, XRN1, ADAMTS16, ARID3A, WDR74, RP4-597J3.1, RP11-179A10.2, EDEM3, USP34, FSBP, MED13, ZNF426, NR6A1, SRSF6,
LCMT2, BMPR1B, UBQLN3, RP11-124L9.2, RDH11, RP11-694O4.1, RP11-474L11.5, ZNF280B, AC109631.1, FAM241A, SPATA4, SMAD2, TXLNGY, PLA2G4C, PLLP, USP8, RNF150, KCTD12, MIXL1, RP5-928E24.4, BIRC6, ARHGAP28, TRIM41, RP11-744O11.2, GRIN2A,
SLC4A4, LIFR, NTNG1, SNRPGP18, RP11-403E24.1, H1-5, PCDHGA4, MIB1, ATAD3C, ANKRD17, SMG1, MRTFB, RP11-229P13.2, RP11-378J18.6, ZNF397, UROC1, SPTBN1, PIAS2, WIPF3, SHH, IL6ST, RP11-484L7.1, ZNF652, NSD1, CARD8,
SINHCAFP3, LAMB1, COL15A1, NANOGP5, RP5-994D16.11, SLC13A5, SCYL3, AC243790.1, PLA2R1, APOOL, UGT2B11, RP11-108A14.2, CLASP1, RPSAP48, KIAA1328, UTRN, PCDHB1, CCDC172, SOCS2, DNAJC10, TTC17, ADH6, SHROOM2, HELZ, TTC19,
DCD, SOD2, SLX4IP, PSMD10P1, MSR1, PRRG3, CDH6, RP11-266L9.4, MAST4, COL4A1, PCDHGB3, PEAK1, EYA1, SACK1A, WDR43, RP11-521A24.1, RP11-334E6.2, INTS3, H3C2, GPR35, LDHAL6EP, RP11-39E3.5, AC008810.1, AL135745.1, TMEM260,
RP11-201O14.1, ROBO1, OFD1P17, GDAP2, LAMC1, ASH1L, CADPS, RP11-24B13.2, ZNF704, FAM177B, ANK3, ZBTB8OSP1, RELN, PHF3, MYO9A, ERVW-1, PCDHGA11, SSX2IP, CTD-2566J3.2, PPM1N, COL12A1, GPATCH2L, AFF4, EIF1AXP2, RPAP2

Transcription factor: MGA (MAX dimerization protein MGA)
